# positive regulation of monocyte extravasation

Organism: Macaca mulatta
Source: Gene Ontology annotations
Aspect: biological process
Evidence codes: IEA electronic annotation

Any process that activates or increases the frequency, rate or extent of monocyte extravasation.

Genes annotated directly (2):
- AGER (advanced glycosylation end-product specific receptor): involved in, IEA
- CCR2 (C-C motif chemokine receptor 2): involved in, IEA

Identifier: GO:2000439
Parent terms: is a positive regulation of cellular extravasation; is a positive regulation of mononuclear cell migration; is a regulation of monocyte extravasation
Regulates: positively regulates monocyte extravasation
